polyamine transmembrane transport
Drosophila melanogaster, Gene Ontology annotations

The process in which a polyamine macromolecule is transported across a membrane.

Identifier: GO:1902047
Parent terms: is a polyamine transport; is a transmembrane transport
Aspect: biological process
Evidence codes: IBA biological aspect of ancestor

Genes annotated directly (1):
- anne (anne boleyn): involved in, IBA
